NFIB (nuclear factor I B)
Homo sapiens, ChEA3, ARCHS4 co-expression library

Content: the 300 genes whose expression follows the factor's most closely across public RNA-seq samples

Co-expressed genes (300):
NFIA, BCL11A, NEUROD6, SOX4, BCL11B, SOX5, DPYSL2, RUNX1T1, NUDT3, SOX11, FOXG1, XPR1, ST6GAL2, ADD2, EPHA5, DAB1, CNTNAP2, MAP1B, MYT1L, ZFPM2, KCNQ3, TCF4, AKT3, SHISA2, GRIA1,
TP53BP1, MARCHF6, THSD7A, ZNF286B, ZNF286A, PHACTR3, NHSL1, LRRTM4, KIDINS220, EFR3B, EPHA7, SRGAP2B, AMER2, PPP2R2B, MARCKS, STMN1, DCX, PTBP2, MPPED2, ZBTB18, ASXL3, KIAA0408, ROBO2, USP3, SEZ6,
SPIRE1, FAM117B, CTTNBP2, PDS5B, SRGAP2C, SNX27, ETNK1, CBX5, SUGT1, CSRP2, PAK5, FAM110B, TUBA1A, ADNP, TIAM2, SLC24A2, ACVR2A, HECW1, MAP2, WNK3, TBC1D24, NBEA, PRKCA, LRRC7, TTC3,
CCND2, MN1, NTRK3, ST8SIA1, UNC79, ZNF300, ARRDC3, PTPRD, SRSF6, VN1R76P, TULP4, ELOVL6, LMO3, NOL4, GPR12, LCOR, PRDM8, RNF182, NOL4L, FAM171B, AFF3, CEP170, CEP95, NREP, CDH7,
ATP8A2, PGAP1, GRIK3, SSBP2, CAMKV, ENAH, SLC6A15, SHANK2, HDAC1P2, ST18, CACNA1E, POGZ, TIGD1, SLC44A5, INSR, SLC35F1, CORO2B, PPFIA2, BICD1, ST8SIA2, TRIM2, CXADR, AUTS2, AKAP9, ANKRD20A19P,
PDE1A, SEMA3A, PLXNA2, RASGEF1B, HUNK, FXYD6, CASP2, NEXMIF, SLCO5A1, SHTN1, TBL1XR1, TRMT9B, ITGB8, ELAVL4, THAP12P9, WIPF3, PAFAH1B2, SYT14, MPPED1, CPEB4, RBM17P2, ZEB2, KIAA0232, MARK1, SBNO1,
FUT9, TSC1, TRIM36, GSTA4, NXNL2, ZNF532, SRSF3, PUM2, ATRX, KAT6B, ZNF124, NDST4, GDAP1, KLF7, PTPN4, NKAIN1, GLYATL1P2, SUCLA2P3, CDK5R1, SYN3, RO60, SGPL1, CEP97, CYRIA, LRRC1,
AGO1, ANK2, ZC2HC1A, JAKMIP2, PPP1R17, TMEM108, GRIA3, TENM4, APC, SYNE2, DCLRE1C, CSRNP3, MLLT11, RPL12P24, GLCE, FNBP1L, GPRASP3, GPR21, ZNF704, CLVS1, AMER3, FEZF2, SNCAIP, UBA6, EFNB2,
TIA1, EMX1, MAGI2, DYNAP, RNFT2, CDON, LRRC49, KLHL28, MORF4L1, KAZN, TMC2, PLPPR1, ZNF519, POU5F2, NYAP2, KMT2C, NOVA2, ZNF300P1, CRB1, PABPC1P11, GPR137C, MSRA, ANKRD36, ZDHHC15, MIR1915HG,
LRP8, ZNF451, DELEC1, GARNL3, CLCP1, ANKRD10, FRMD4B, SORBS2, SMAD9, CCSAP, CNR1, TRA2A, RUFY2, CSNK1A1, NLGN1, KIF21A, KCNH7, WDR47, SYNC, MMS22L, FER, LRP12, KIFAP3, ZNF518B, BRD3,
GPR161, SIAH3, NEDD4L, PTPRO, LRRC55, PTPRZ1, ADAMTS3, DRAXIN, ZNF883, KALRN, MAPK1IP1L, SUCLG2P4, BPTF, SERINC5, ZNF284, ZNF570, CCSER1, EML1, INTU, PHIP, DOK6, CHD7, SRGAP1, EFCAB7, PDGFC,
ZNF562, TMEM256P2, ATCAY, PELI2, SKA2, LRCH2, CCDC88A, IQCF3, RALYL, NCAM1, RBFOX2, NPAP1, ATAT1, ADGRB3, NUAK1, DCUN1D4, RUFY3, AEBP2, OTUD6A, TEX35, ZNF292, DNAH10OS, CLASP2, FGF13, R3HDM2
